Organism: Rattus norvegicus
Source: miEAA, GO Annotations indirect mature

microRNAs (2):
rno-miR-200a-3p rno-miR-29a-3p

microRNA set: negative regulation of oxidative stress-induced neuron death (GO:1903204)
